# Hair cells, Cochlea

Organism: Mus musculus
Source: singleCellBase
Tissue: Cochlea

Markers, PMID 32404924 (8):
Acbd7, Pvalb, Rprm, Ccer2, Cd164l2, Myo7a, Cib2, Myo6

Markers, PMID 32404924 (8):
Acbd7, Ccer2, Cd164l2, Cib2, Myo6, Myo7a, Pvalb, Rprm

Papers: Characterization of the development of the Mouse cochlear epithelium at the single cell level
